GO term: trigeminal nerve development
Species: Bos taurus
Database: Gene Ontology annotations
Description: The process whose specific outcome is the progression of the trigeminal nerve over time, from its formation to the mature structure. The trigeminal nerve is composed of three large branches. They are the ophthalmic (V1, sensory), maxillary (V2, sensory) and mandibular (V3, motor and sensory) branches. The sensory ophthalmic branch travels through the superior orbital fissure and passes through the orbit to reach the skin of the forehead and top of the head. The maxillary nerve contains sensory branches that reach the pterygopalatine fossa via the inferior orbital fissure (face, cheek and upper teeth) and pterygopalatine canal (soft and hard palate, nasal cavity and pharynx). The motor part of the mandibular branch is distributed to the muscles of mastication, the mylohyoid muscle and the anterior belly of the digastric. The mandibular nerve also innervates the tensor veli palatini and tensor tympani muscles. The sensory part of the mandibular nerve is composed of branches that carry general sensory information from the mucous membranes of the mouth and cheek, anterior two-thirds of the tongue, lower teeth, skin of the lower jaw, side of the head and scalp and meninges of the anterior and middle cranial fossae.
Identifier: GO:0021559
Synonyms: cranial nerve 5 development; cranial nerve V development
Parent terms: is a cranial nerve development
Child terms with annotated genes: trigeminal nerve morphogenesis (2)
Aspect: biological process
Evidence codes: IEA electronic annotation; ISS sequence or structural similarity

Genes annotated directly (4):
- NEUROG1 (neurogenin 1): involved in, IEA
- POU4F1 (POU class 4 homeobox 1): involved in, IEA
- TFAP2A (transcription factor AP-2 alpha): involved in, ISS
- TIFAB (TIFA inhibitor): involved in, IEA

Further genes annotated to more specific terms (2):
PLXNA3, PLXNA4
